# cholate 7-alpha-dehydrogenase (NAD+) activity

Organism: Escherichia coli K-12
Source: Gene Ontology annotations
Aspect: molecular function
Evidence codes: IBA biological aspect of ancestor; IDA direct assay; IEA electronic annotation

Catalysis of the reaction: cholate + NAD+ = -3alpha,12-alpha-dihydroxy-7-oxo--5beta-cholanate + H+ + NADH.

Genes annotated directly (1):
- hdhA (7-alpha-hydroxysteroid dehydrogenase): enables, IDA PMID:2007545; IDA PMID:9722677; IEA; IBA

Identifier: GO:0008709
Parent terms: is a steroid dehydrogenase activity, acting on the CH-OH group of donors, NAD or NADP as acceptor
